# insulin-like growth factor receptor binding

Organism: Gallus gallus
Source: Gene Ontology annotations
Aspect: molecular function
Evidence codes: IBA biological aspect of ancestor; IEA electronic annotation; ISS sequence or structural similarity

Binding to an insulin-like growth factor receptor.

Genes annotated directly (2):
- IGF1 (insulin like growth factor 1): enables, IBA; IEA; ISS (occurs in skeletal muscle satellite cell)
- IGF2 (insulin like growth factor 2): enables, IBA; IEA

Genes annotated directly: enables, IEA (8):
- CREG1 (cellular repressor of E1A stimulated genes 1)
- INSR (insulin receptor)
- LOC107051449 (beta-arrestin-1)
- LOC107051846 (uncharacterized LOC107051846)
- PIK3R1 (phosphoinositide-3-kinase regulatory subunit 1)
- SHC1 (SHC adaptor protein 1)
- SOCS2 (suppressor of cytokine signaling 2)
- YWHAG (tyrosine 3-monooxygenase/tryptophan 5-monooxygenase activation protein gamma)

Identifier: GO:0005159
Synonyms: IGF receptor binding
Parent terms: is a signaling receptor binding
